Organism: Aspergillus nidulans FGSC A4
Source: Gene Ontology annotations
Aspect: biological process
Evidence codes: IEA electronic annotation

Genes annotated directly (1):
- ANIA_11234 (dolichol phosphate-mannose biosynthesis regulatory protein): involved in, IEA

GO term: dolichol phosphate mannose biosynthetic process
The chemical reactions and pathways resulting in the formation of dolichol phosphate mannose.
Identifier: GO:0180047
Synonyms: Dol-P-Man biosynthesis; dolichol phosphate mannose biosynthesis; dolichol-P-mannose biosynthesis
Parent terms: is a phospholipid biosynthetic process; is a glycolipid biosynthetic process; is a terpenoid biosynthetic process
